Set: MP_ABNORMAL_INNERVATION_PATTERN_TO_MUSCLE
Species: Mus musculus
Database: MSigDB 2026.2.Mm, Mammalian Phenotype Ontology
Description: any changes in the placement, morphology or number of sensory, sympathetic or motor nerves to targets in muscle
Exact source: MP:0001052

Members (33):
- Chrng (cholinergic receptor, nicotinic, gamma polypeptide)
- Ret (ret proto-oncogene)
- Ighmbp2 (immunoglobulin mu DNA binding protein 2)
- Gars1 (glycyl-tRNA synthetase 1)
- Etv4 (ets variant 4)
- Srrm4 (serine/arginine repetitive matrix 4)
- Chat (choline O-acetyltransferase)
- Erbb2 (erb-b2 receptor tyrosine kinase 2)
- Gfra1 (glial cell line derived neurotrophic factor family receptor alpha 1)
- Unc5c (unc-5 netrin receptor C)
- Gdnf (glial cell line derived neurotrophic factor)
- Dok7 (docking protein 7)
- Agrn (agrin)
- Kif21a (kinesin family member 21A)
- Cpeb4 (cytoplasmic polyadenylation element binding protein 4)
- Stac3 (SH3 and cysteine rich domain 3)
- Scyl1 (SCY1-like 1 (S. cerevisiae))
- Cacna1s (calcium channel, voltage-dependent, L type, alpha 1S subunit)
- Ntf5 (neurotrophin 5)
- Lmnb1 (lamin B1)
- Eef1a2 (eukaryotic translation elongation factor 1 alpha 2)
- Ss18l1 (SS18, nBAF chromatin remodeling complex subunit like 1)
- Ngfr (nerve growth factor receptor (TNFR superfamily, member 16))
- Top2b (topoisomerase (DNA) II beta)
- Etv1 (ets variant 1)
- Chrna1 (cholinergic receptor nicotinic alpha 1 subunit)
- Elp1 (elongator complex protein 1)
- Musk (muscle, skeletal, receptor tyrosine kinase)
- Epha4 (Eph receptor A4)
- Clp1 (CLP1, cleavage and polyadenylation factor I subunit)
- Ecel1 (endothelin converting enzyme-like 1)
- Clip3 (CAP-GLY domain containing linker protein 3)
- Ntf3 (neurotrophin 3)
